Pathway: Hyperlysinemia II or Saccharopinuria
Species: Mus musculus
Database: PathWhiz, Enrichment Map gene sets
Identifier: PW000504
Note: members projected from human orthologs

Genes (13):
- Dld (dihydrolipoamide dehydrogenase)
- Slc25a2 (solute carrier family 25 (mitochondrial carrier, ornithine transporter) member 2)
- Pipox (pipecolic acid oxidase)
- Aadat (aminoadipate aminotransferase)
- Echs1 (enoyl Coenzyme A hydratase, short chain, 1, mitochondrial)
- Dhtkd1 (dehydrogenase E1 and transketolase domain containing 1)
- Gcdh (glutaryl-Coenzyme A dehydrogenase)
- Acat1 (acetyl-Coenzyme A acetyltransferase 1)
- Aldh7a1 (aldehyde dehydrogenase family 7, member A1)
- Dlst (dihydrolipoamide S-succinyltransferase)
- Slc7a2 (solute carrier family 7 (cationic amino acid transporter, y+ system), member 2)
- Hadh (hydroxyacyl-Coenzyme A dehydrogenase)
- Aass (aminoadipate-semialdehyde synthase)
